Gene list: Ghrelin pathway
Species: Homo sapiens
Database: Enrichr library BioPlanet 2019
Set type: genes taking part in a curated pathway
Resource: https://tripod.nih.gov/bioplanet/

Genes (25):
- ABCA1 (ATP binding cassette subfamily A member 1)
- ABCG1 (ATP binding cassette subfamily G member 1)
- ACACA (acetyl-CoA carboxylase alpha)
- ACAT1 (acetyl-CoA acetyltransferase 1)
- AQP7 (aquaporin 7)
- ATG5 (autophagy related 5)
- ATG7 (autophagy related 7)
- BAX (BCL2 associated X, apoptosis regulator)
- BCL2 (BCL2 apoptosis regulator)
- CD40LG (CD40 ligand)
- CXCL8 (C-X-C motif chemokine ligand 8)
- FASN (fatty acid synthase)
- GHSR (growth hormone secretagogue receptor)
- LPL (lipoprotein lipase)
- MT-CO2 (mitochondrially encoded cytochrome c oxidase II)
- MYH6 (myosin heavy chain 6)
- NKX2-5 (NK2 homeobox 5)
- NOS2 (nitric oxide synthase 2)
- NOS3 (nitric oxide synthase 3)
- NR1H3 (nuclear receptor subfamily 1 group H member 3)
- PLIN1 (perilipin 1)
- PLIN2 (perilipin 2)
- PPARG (peroxisome proliferator activated receptor gamma)
- SREBF1 (sterol regulatory element binding transcription factor 1)
- TNNI3 (troponin I3, cardiac type)
